Organism: Homo sapiens
Source: miEAA, miRTarBase mature

microRNAs (17):
hsa-miR-144-3p, hsa-miR-149-5p, hsa-miR-27a-3p, hsa-miR-3692-3p, hsa-miR-551b-5p, hsa-miR-16-1-3p, hsa-miR-124-3p, hsa-miR-186-5p, hsa-miR-148b-3p, hsa-miR-513a-5p, hsa-miR-128-3p, hsa-miR-21-5p, hsa-miR-216a-3p, hsa-miR-3681-3p, hsa-miR-126-5p, hsa-miR-27b-3p, hsa-miR-320c

microRNA set: ITSN2
